Relations of Homo sapiens INHBC in MSigDB transcription factor motif sets, through Pathway Commons

INHBC has its expression controlled by FOXO4; HNF4A; NF1; NR2F2; PPARA.